Gene list: LINC01348
Species: Homo sapiens
Database: Enrichr library lncHUB lncRNA Co-Expression
Set type: genes whose expression correlates most with the named gene across public RNA-seq samples
Resource: https://amp.pharm.mssm.edu/lnchub/

Genes (100):
SLC13A5, GLS2, LPA, SLC2A2, F2, ITIH4, ADH1A, UGT2B10, C8A, ALB, TFR2, APCS, FETUB, SAA4, TDO2, CYP8B1, HAO1, AGXT, PIPOX, AFM, C6, HSD17B13, CFHR2, PLG, SLC38A3,
OTC, HP, RBP4, F11, SERPINA10, ABCG8, SLC25A47, F12, SDS, PON1, ACOT12, MAT1A, MASP2, MBL2, SERPINA4, CA5A, APOC3, RDH16, RIDA, ARG1, SARDH, FTCD, AKR1D1, LEAP2, UPB1,
APOF, GLYCTK, SLC25A20, CYP4F2, ABCG5, GCKR, SPRYD4, PFKFB1, SLC22A25, KLKB1, ANGPTL3, APOA5, HSD17B6, ITIH1, GBP7, PROC, AMDHD1, HPR, PROZ, MIP, ARID3C, PLGLB2, CPB2, ADH4, PON3,
HPX, SLC10A1, SLCO1B1, SLC38A4, INHBC, UROC1, ABCB4, SERPINA11, SLC22A1, CPN2, A1BG, C8G, MST1, CYP2C8, ANG, GYS2, F9, DHODH, C8B, F7, PLGLB1, SLC27A5, PXMP2, C9, CYP4A22
